# DNA-methyltransferase activity

Organism: Schizosaccharomyces pombe
Source: Gene Ontology annotations
Aspect: molecular function
Evidence codes: IDA direct assay

Catalysis of the transfer of a methyl group to a DNA molecule.

Shown not to apply (1):
- pmt1 (DNA methyltransferase): enables, IDA PMID:8636983

Identifier: GO:0009008
Synonyms: deoxyribonucleate methylase activity; deoxyribonucleate methyltransferase activity; deoxyribonucleic acid methylase activity; deoxyribonucleic acid methyltransferase activity; DNA methyltransferase activity; DNA transmethylase activity
Parent terms: is a methyltransferase activity; is a catalytic activity, acting on DNA
